Organism: Macaca mulatta
Source: Gene Ontology annotations
Aspect: molecular function
Evidence codes: IEA electronic annotation

Genes annotated directly (1):
- SIRT1 (sirtuin 1): enables, IEA

GO term: histone decrotonylase activity, NAD-dependent
Catalysis of the reaction: H2O + N6-(2E)-butenoyl-L-lysyl-[histone] + NAD+ = 2''-O-(2E)-but-2-enoyl-ADP-D-ribose + L-lysyl-[histone] + nicotinamide.
Identifier: GO:0160012
Synonyms: NAD-dependent histone decrotonylase activity
Parent terms: is a histone decrotonylase activity; is a NAD-dependent protein decrotonylase activity
